Organism: Homo sapiens
Source: Alliance of Genome Resources disease annotations
Evidence codes: IAGP association of genotype and phenotype; IDA direct assay; IEA electronic annotation; IEP expression pattern; IMP mutant phenotype

Associated genes (56):
- CHD4 (chromodomain helicase DNA binding protein 4): implicated, IMP PMID:28486105
- DAXX (death domain associated protein): marker, IEP PMID:16569639
- TGFB1 (transforming growth factor beta 1): implicated, IMP PMID:9019169
- GSTK1 (glutathione S-transferase kappa 1): marker, IEP PMID:30092668
- PIK3R3 (phosphoinositide-3-kinase regulatory subunit 3): implicated, IDA PMID:24632606
- ABHD5 (abhydrolase domain containing 5, lysophosphatidic acid acyltransferase): marker, IEP PMID:30842415 | implicated, IMP PMID:30842415
- MMP2 (matrix metallopeptidase 2): marker, IEP PMID:22419013
- MAPK1 (mitogen-activated protein kinase 1): implicated, IDA PMID:24691442
- STAT3 (signal transducer and activator of transcription 3): implicated, IAGP PMID:22121102 | marker, IEP PMID:32504672
- MAPK3 (mitogen-activated protein kinase 3): implicated, IDA PMID:24691442
- FOSL2 (FOS like 2, AP-1 transcription factor subunit): marker, IEP PMID:22419013
- CTNNB1 (catenin beta 1): implicated via orthology, IEA based on Ctnnb1 (Rno)
- FECH (ferrochelatase): marker, IEP PMID:28075030
- MGMT (O-6-methylguanine-DNA methyltransferase): marker via orthology, IEA based on Mgmt (Rno)
- RNASET2 (ribonuclease T2): implicated, IMP PMID:30842415
- STAT6 (signal transducer and activator of transcription 6): implicated, IAGP PMID:22121102
- SRSF4 (serine and arginine rich splicing factor 4): marker, IEP PMID:9865741
- RAC1 (Rac family small GTPase 1): implicated, IMP PMID:19561401 | marker, IEP PMID:10597294
- BCL2 (BCL2 apoptosis regulator): marker, IEP PMID:32504672
- NOS2 (nitric oxide synthase 2): marker, IEP PMID:22419013
- UBR5 (ubiquitin protein ligase E3 component n-recognin 5): implicated, IMP PMID:29296225; IMP PMID:28856538
- APC (APC regulator of Wnt signaling pathway): implicated via orthology, IEA based on Apc (Rno)
- EEF2 (eukaryotic translation elongation factor 2): marker, IEP PMID:19360331
- CSF1R (colony stimulating factor 1 receptor): implicated, IMP PMID:32304779
- STAT5B (signal transducer and activator of transcription 5B): implicated, IAGP PMID:22121102
- TET2 (tet methylcytosine dioxygenase 2): marker, IEP PMID:31057717
- MIR155 (microRNA 155): implicated, IMP PMID:29535520
- GSTP1 (glutathione S-transferase pi 1): marker, IEP PMID:30092668
- SRSF6 (serine and arginine rich splicing factor 6): marker, IEP PMID:9865741
- SMC2 (structural maintenance of chromosomes 2): implicated, IMP PMID:23095742
- HMGB1 (high mobility group box 1): marker via orthology, IEA based on Hmgb1 (Rno)
- MYD88 (MYD88 innate immune signal transduction adaptor): implicated, IMP PMID:18538140
- ANXA7 (annexin A7): marker, IEP PMID:17708571
- SRSF5 (serine and arginine rich splicing factor 5): marker, IEP PMID:9865741
- FOSL1 (FOS like 1, AP-1 transcription factor subunit): marker, IEP PMID:22419013
- PFAS (phosphoribosylformylglycinamidine synthase): marker, IEP PMID:6722784
- MAP2K7 (mitogen-activated protein kinase kinase 7): implicated, IMP PMID:18436711
- BAX (BCL2 associated X, apoptosis regulator): implicated, IAGP PMID:9020077
- VEGFC (vascular endothelial growth factor C): marker via orthology, IEA based on Vegfc (Rno)
- CA12 (carbonic anhydrase 12): marker, IEP PMID:35847888
- FOXA1 (forkhead box A1): marker, IEP PMID:32839292
- MMP9 (matrix metallopeptidase 9): marker, IEP PMID:22419013
- KDM6A (lysine demethylase 6A): implicated, IDA PMID:33174323
- SLC67A1 (solute carrier family 67 member 1): marker, IEP PMID:26196590
- GSTO1 (glutathione S-transferase omega 1): marker, IEP PMID:30092668
- SRC (SRC proto-oncogene, non-receptor tyrosine kinase): implicated, IMP PMID:21282564
- MIR645 (microRNA 645): marker, IEP PMID:28504690
- LOX (lysyl oxidase): implicated, IMP PMID:21282564
- PCSK5 (proprotein convertase subtilisin/kexin type 5): marker, IEP PMID:19737405
- JAK2 (Janus kinase 2): marker, IEP PMID:32504672 | implicated, IMP PMID:22050790
- GATA1 (GATA binding protein 1): implicated, IMP PMID:31069596
- PIK3CA (phosphatidylinositol-4,5-bisphosphate 3-kinase catalytic subunit alpha): implicated, IAGP PMID:17575153
- CYP24A1 (cytochrome P450 family 24 subfamily A member 1): marker, IEP PMID:27793774
- GSTT1 (glutathione S-transferase theta 1): marker, IEP PMID:30092668
- STAT5A (signal transducer and activator of transcription 5A): implicated, IAGP PMID:22121102
- STAT1 (signal transducer and activator of transcription 1): implicated, IAGP PMID:22121102

Further genes annotated to more specific terms (1):
RUNX1

Disease: colon adenocarcinoma
A colon carcinoma that derives from epithelial cells of glandular origin.
Identifier: DOID:234
Synonyms: adenocarcinoma of colon; adenocarcinoma of the colon; colonic adenocarcinoma
Parent terms: is a colorectal adenocarcinoma; is a large intestine adenocarcinoma; is a colon carcinoma
Child terms with annotated genes: colon signet ring adenocarcinoma (1)
